# lung alveolus development (GO:0048286)

Organism: Rattus norvegicus
Source: miEAA, GO Annotations indirect mature

microRNAs (16):
rno-miR-1-3p, rno-miR-132-3p, rno-miR-145-5p, rno-miR-150-5p, rno-miR-200a-5p, rno-miR-200b-5p, rno-miR-200c-5p, rno-miR-203a-3p, rno-miR-206-3p, rno-miR-29a-3p, rno-miR-29b-3p, rno-miR-30a-5p, rno-miR-320-3p, rno-miR-494-3p, rno-miR-99a-5p, rno-miR-9a-5p
